# mature CD8 T cell, bonemarrow pelvis

Organism: Homo sapiens
Source: Human Reference Atlas ASCT+B tables
Organ: bonemarrow pelvis

Gene markers (8):
CCL5, CD8A, DUSP2, GZMH, GZMK, IL32, KLRG1, TRGC2

Protein markers (5):
CD16- CD19- CD20- CD3- CD56hi

Located in: Bone marrow
